Organism: Mus musculus
Source: Alliance of Genome Resources curated wild-type expression
Aspect: anatomical structure

Genes expressed here (519):
- 9430015G10Rik (RIKEN cDNA 9430015G10 gene): (TS03, knock-in reporter) PMID:26142281
- Abcb1b: (TS03, immunohistochemistry) PMID:7903262
- Acadm: (TS03, RT-PCR) PMID:21731673
- Ace2: (TS03, immunohistochemistry) PMID:36611813
- Acox3: (TS03, immunohistochemistry) PMID:25096407
- Acp6: (TS03, RT-PCR) PMID:21731673
- Actb: (TS03, RT-PCR) PMID:21731673; (TS03, immunohistochemistry) PMID:21778137
- Actg1 (actin, gamma, cytoplasmic 1): (TS03, immunohistochemistry) PMID:21778137
- Acvr1b: (TS03, RT-PCR) PMID:21731673
- Acvr2b: (TS03, RT-PCR) PMID:21731673
- Acvrl1: (TS03, RT-PCR) PMID:21731673
- Adipor1: (TS03, immunohistochemistry) PMID:20663797
- Adipor2: (TS03, immunohistochemistry) PMID:20663797
- Adra2c: (TS03, immunohistochemistry) PMID:17636168
- Ago2: (TS03, RT-PCR) PMID:21731673
- Ago3: (TS03, RT-PCR) PMID:21731673
- Aifm1: (TS03, RT-PCR) PMID:21731673
- Akt1: (TS03, immunohistochemistry) PMID:31190160
- Alyref: (TS03, immunohistochemistry) PMID:30846735
- Amhr2: (TS03, RT-PCR) PMID:21731673
- Ankrd35: (TS03, RT-PCR) PMID:21731673
- Ap2s1: (TS03, immunohistochemistry) PMID:25096407
- Aplf: (TS03, RT-PCR) PMID:33277378; (TS03, immunohistochemistry) PMID:33277378
- Atp11b: (TS03, RT-PCR) PMID:21731673
- Atp1a1: (TS03, immunohistochemistry) PMID:10837135
- Atp1b3: (TS03, RT-PCR) PMID:21731673
- Atrx: (TS03, immunohistochemistry) PMID:27863708
- B2m: (TS03, RT-PCR) PMID:1380797
- Bbs2: (TS03, RT-PCR) PMID:21731673
- Bcas2: (TS03, immunohistochemistry) PMID:26428007
- Bcl2l10: (TS03, immunohistochemistry) PMID:36341977
- Bcl2l14 (BCL2 like 14): (TS03, RT-PCR) PMID:21731673
- Bcl2l2: (TS03, RT-PCR) PMID:21731673
- Bex1: (TS03, RT-PCR) PMID:21731673
- Bmi1: (TS03, RT-PCR) PMID:21731673
- Bmp15: (TS03, RT-PCR) PMID:21731673
- Bmp2: (TS03, immunohistochemistry) PMID:33614644
- Bmp6: (TS03, RT-PCR) PMID:21731673
- Bmpr1a: (TS03, RT-PCR) PMID:21731673
- Bmpr1b: (TS03, RT-PCR) PMID:21731673
- Bmpr2: (TS03, RT-PCR) PMID:21731673
- Brca2: (TS03, RT-PCR) PMID:21731673
- Brd4: (TS03, immunohistochemistry) PMID:25146928
- Btg4: (TS03, RT-PCR) PMID:31777931
- Bzw1 (basic leucine zipper and W2 domains 1): (TS03, immunohistochemistry) PMID:36333315
- Casp8 (caspase 8): (TS03, RT-PCR) PMID:20336607; (TS03, immunohistochemistry) PMID:20336607
- Casp9: (TS03, RT-PCR) PMID:21731673
- Cbx5: (TS03, RT-PCR) PMID:22622086; (TS03, immunohistochemistry) PMID:22622086
- Ccm2: (TS03, immunohistochemistry) PMID:17214902
- Ccna2: (TS03, RT-PCR) PMID:21731673
- Ccnb1: (TS03, RT-PCR) PMID:21731673
- Ccnb2: (TS03, RT-PCR) PMID:21731673
- Ccnd1: (TS03, RT-PCR) PMID:21731673
- Ccnd2 (cyclin D2): (TS03, RT-PCR) PMID:21731673
- Ccnd3: (TS03, RT-PCR) PMID:21731673
- Ccne1: (TS03, RT-PCR) PMID:21731673
- Ccnt1: (TS03, immunohistochemistry) PMID:21639898
- Cd2ap: (TS03, knock-in reporter) PMID:26142281
- Cd81: (TS03, RT-PCR) PMID:1380797
- Cdc20 (cell division cycle 20): (TS03, RT-PCR) PMID:21731673
- Cdc23: (TS03, RT-PCR) PMID:21731673
- Cdc25a: (TS03, RT-PCR) PMID:36563685
- Cdc37 (cell division cycle 37): (TS03, RT-PCR) PMID:21731673
- Cdc42: (TS03, immunohistochemistry) PMID:17154294
- Cdca8: (TS03, RT-PCR) PMID:18311593
- Cdh1: (TS03, immunohistochemistry) PMID:15977177; (TS03, immunohistochemistry) PMID:18423437; 2 more
- Cdh4: (TS03, RT-PCR) PMID:21731673
- Cdk11b: (TS03, knock-in reporter) PMID:26142281
- Cdk9: (TS03, immunohistochemistry) PMID:21639898
- Cdyl: (TS03, RT-PCR) PMID:21731673
- Cers6: (TS03, knock-in reporter) PMID:26142281
- Cfl1: (TS03, immunohistochemistry) PMID:19751773
- Cgn (cingulin): (TS03, immunohistochemistry) PMID:8325238
- Chchd10: (TS03, RT-PCR) PMID:21731673
- Chd1: (TS03, immunohistochemistry) PMID:26092847
- Clcn3: (TS03, immunohistochemistry) PMID:23115349
- Cnn2: (TS03, immunohistochemistry) PMID:38336796
- Cnot7: (TS03, RT-PCR) PMID:31777931
- Cops8: (TS03, immunohistochemistry) PMID:15237213
- Cpsf6: (TS03, immunohistochemistry) PMID:36563685; (TS03, RT-PCR) PMID:36563685
- Cpsf7: (TS03, immunohistochemistry) PMID:36563685; (TS03, RT-PCR) PMID:36563685
- Cradd (CASP2 and RIPK1 domain containing adaptor with death domain): (TS03, RT-PCR) PMID:21731673
- Crb3: (TS03, immunohistochemistry) PMID:29155075
- Crebbp: (TS03, RT-PCR) PMID:41811946
- Crebrf: (TS03, immunohistochemistry) PMID:23400243
- Crebzf (CREB/ATF bZIP transcription factor): (TS03, immunohistochemistry) PMID:24325733; (TS03, RT-PCR) PMID:24325733
- Cripto: (TS03, RT-PCR) PMID:21731673
- Cstf1: (TS03, RT-PCR) PMID:36563685
- Ctcf (CCCTC-binding factor): (TS03, immunohistochemistry) PMID:40804526
- Ctnna1: (TS03, knock-in reporter) PMID:26142281
- Ctnnb1: (TS03, immunohistochemistry) PMID:15366019; (TS03, RT-PCR) PMID:21731673
- Ctnnd1: (TS03, RT-PCR) PMID:17005174
- Cxadr: (TS03, immunohistochemistry) PMID:27226313
- Cyp51: (TS03, immunohistochemistry) PMID:19007561
- Dazl: (TS03, immunohistochemistry) PMID:17761180; (TS03, RT-PCR) PMID:21731673
- Dcaf13 (DDB1 and CUL4 associated factor 13): (TS03, immunohistochemistry) PMID:30111536; (TS03, western) PMID:30111536; 1 more
- Dcpp1: (TS03, immunohistochemistry) PMID:16239302
- Ddb1: (TS03, western) PMID:30111536
- Ddx1: (TS03, immunohistochemistry) PMID:35778392
- Dgcr8: (TS03, RT-PCR) PMID:21731673
- Dhh: (TS03, RT-PCR) PMID:21731673
- Dicer1: (TS03, RT-PCR) PMID:21731673
- Dnmt1: (TS03, RT-PCR) PMID:21731673; (TS03, immunohistochemistry) PMID:29027601; 3 more
- Dnmt3a: (TS03, immunohistochemistry) PMID:29027601; (TS03, immunohistochemistry) PMID:15634679
- Dnmt3b (DNA methyltransferase 3B): (TS03, immunohistochemistry) PMID:15634679; (TS03, immunohistochemistry) PMID:29027601; 1 more
- Dnmt3l: (TS03, RT-PCR) PMID:21731673
- Dot1l: (TS03, immunohistochemistry) PMID:35143761
- Dppa2 (developmental pluripotency associated 2): (TS03, immunohistochemistry) PMID:34878123; (TS03, RT-PCR) PMID:21731673
- Dppa3: (TS03, immunohistochemistry) PMID:29158485; (TS03, immunohistochemistry) PMID:11900980; 2 more
- Dppa4: (TS03, immunohistochemistry) PMID:34878123; (TS03, RT-PCR) PMID:21731673; 1 more
- Dppa5a: (TS03, RNA in situ) PMID:16872451; (TS03, RT-PCR) PMID:21731673; 1 more
- Drosha: (TS03, RT-PCR) PMID:21731673
- Dvl1: (TS03, RT-PCR) PMID:17005174
- Dvl2 (dishevelled segment polarity protein 2): (TS03, RT-PCR) PMID:17005174
- Dvl3: (TS03, RT-PCR) PMID:17005174
- E2f1: (TS03, RT-PCR) PMID:21731673
- Eed: (TS03, RT-PCR) PMID:21731673
- Ehmt2: (TS03, RT-PCR) PMID:21731673
- Eif1a (eukaryotic translation initiation factor 1A): (TS03, immunohistochemistry) PMID:34405343
- Eif2s2: (TS03, RT-PCR) PMID:21731673
- Eif4e: (TS03, immunohistochemistry) PMID:34013332
- Elavl1: (TS03, immunohistochemistry) PMID:15237213
- Elavl2: (TS03, immunohistochemistry) PMID:15237213
- Ell3: (TS03, immunohistochemistry) PMID:37591949
- Enah: (TS03, RT-PCR) PMID:21731673
- Eomes: (TS03, immunohistochemistry) PMID:15880683
- Ep300: (TS03, immunohistochemistry) PMID:39080296; (TS03, RT-PCR) PMID:41811946
- Eras: (TS03, RT-PCR) PMID:26269429
- Esrrb: (TS03, RT-PCR) PMID:21731673
- Etf1: (TS03, RT-PCR) PMID:36563685
- Etnk1: (TS03, RT-PCR) PMID:21731673
- Ezh2: (TS03, RT-PCR) PMID:21731673; (TS03, immunohistochemistry) PMID:35974030
- F11r: (TS03, RT-PCR) PMID:21731673
- Faf1: (TS03, immunohistochemistry) PMID:28630100; (TS03, immunohistochemistry) PMID:11731229
- Fancl: (TS03, RT-PCR) PMID:21731673
- Fbl: (TS03, RT-PCR) PMID:31000741; (TS03, immunohistochemistry) PMID:16855206; 1 more
- Fblim1 (filamin binding LIM protein 1): (TS03, RT-PCR) PMID:21731673
- Fbxo15: (TS03, RT-PCR) PMID:21731673
- Fbxo31: (TS03, RT-PCR) PMID:21731673
- Fbxw16: (TS03, RT-PCR) PMID:21731673
- Fgf1: (TS03, RT-PCR) PMID:21731673
- Fgf3 (fibroblast growth factor 3): (TS03, RT-PCR) PMID:21731673
- Fgf4: (TS03, RT-PCR) PMID:21731673
- Fgf8: (TS03, RT-PCR) PMID:21731673
- Fgfr2: (TS03, RT-PCR) PMID:21731673
- Fgfr3: (TS03, RT-PCR) PMID:21731673
- Fgfr4: (TS03, RT-PCR) PMID:21731673
- Fn1: (TS03, immunohistochemistry) PMID:23021200
- Foxa1: (TS03, RT-PCR) PMID:21731673
- Foxg1: (TS03, immunohistochemistry) PMID:37536505
- Foxh1: (TS03, immunohistochemistry) PMID:27432806
- Foxo1: (TS03, immunohistochemistry) PMID:25929834
- Foxo3: (TS03, immunohistochemistry) PMID:25929834
- Foxo4: (TS03, immunohistochemistry) PMID:25929834
- Fxyd2: (TS03, immunohistochemistry) PMID:9396759
- Fzd3: (TS03, RT-PCR) PMID:21731673
- Fzd5: (TS03, RT-PCR) PMID:21731673
- Fzd7: (TS03, RT-PCR) PMID:21731673
- Fzd9: (TS03, RT-PCR) PMID:21731673
- Gadd45a (growth arrest and DNA-damage-inducible 45 alpha): (TS03, immunohistochemistry) PMID:25096407
- Gapdh: (TS03, RT-PCR) PMID:21731673
- Gata2: (TS03, RT-PCR) PMID:21731673; (TS03, immunohistochemistry) PMID:28232602
- Gata4: (TS03, RT-PCR) PMID:21731673
- Gata6: (TS03, RT-PCR) PMID:21731673; (TS03, immunohistochemistry) PMID:18725515
- Gbx2: (TS03, RT-PCR) PMID:21731673
- Gdf9: (TS03, RT-PCR) PMID:21731673
- Gemin2: (TS03, RT-PCR) PMID:21731673
- Ghr: (TS03, immunohistochemistry) PMID:9144201
- Gins4 (GINS complex subunit 4): (TS03, knock-in reporter) PMID:24244394
- Gja1: (TS03, western) PMID:10694746
- Gja5: (TS03, immunohistochemistry) PMID:8631157
- Gli3: (TS03, RT-PCR) PMID:21731673
- Gm45011: (TS03, RNA in situ) PMID:30550787
- Gmnn: (TS03, immunohistochemistry) PMID:16847348
- Gpr19: (TS03, RT-PCR) PMID:21731673
- Gsc (goosecoid homeobox): (TS03, RT-PCR) PMID:21731673
- Gsk3b: (TS03, RT-PCR) PMID:21731673
- Gtf2h5: (TS03, RT-PCR) PMID:21731673
- Gtf2ird1: (TS03, immunohistochemistry) PMID:12971990
- Gzmg: (TS03, immunohistochemistry) PMID:20704734; (TS03, RNA in situ) PMID:20704734
- H1f0: (TS03, immunohistochemistry) PMID:9499577
- H2ac1: (TS03, RT-PCR) PMID:24506885
- H2az1: (TS03, RT-PCR) PMID:28663368; (TS03, RT-PCR) PMID:19703589
- H2bc1: (TS03, RT-PCR) PMID:24506885
- Hand1: (TS03, RT-PCR) PMID:21731673
- Hdac1: (TS03, RT-PCR) PMID:21731673; (TS03, RT-PCR) PMID:18501342; 3 more
- Hdac10: (TS03, RT-PCR) PMID:21731673
- Hdac2: (TS03, western) PMID:18501342; (TS03, RT-PCR) PMID:18501342; 2 more
- Hdac3: (TS03, RT-PCR) PMID:18501342; (TS03, RT-PCR) PMID:21731673; 2 more
- Hdac4: (TS03, RT-PCR) PMID:21731673
- Hdac5: (TS03, RT-PCR) PMID:21731673
- Hdac6: (TS03, RT-PCR) PMID:21731673
- Hinfp: (TS03, knock-in reporter) PMID:27609454
- Hjurp: (TS03, knock-in reporter) PMID:26142281
- Hmcn1 (hemicentin 1): (TS03, immunohistochemistry) PMID:21215633
- Hmcn2 (hemicentin 2): (TS03, immunohistochemistry) PMID:21215633
- Hmgb1: (TS03, immunohistochemistry) PMID:17290427; (TS03, immunohistochemistry) PMID:9767109
- Hoxa9: (TS03, RT-PCR) PMID:21731673
- Hprt1: (TS03, RT-PCR) PMID:21731673
- Hras: (TS03, RT-PCR) PMID:21731673
- Hspa9: (TS03, immunohistochemistry) PMID:7577442
- Hspb1: (TS03, immunohistochemistry) PMID:11774370
- Id1: (TS03, RT-PCR) PMID:21731673
- Id3: (TS03, RT-PCR) PMID:21731673
- Id4: (TS03, RT-PCR) PMID:21731673
- Ifitm1: (TS03, RT-PCR) PMID:21731673
- Ifitm2: (TS03, RT-PCR) PMID:21731673
- Ifitm3: (TS03, RT-PCR) PMID:21731673
- Igf2bp2: (TS03, immunohistochemistry) PMID:31406667
- Igf2r: (TS03, knock-in reporter) PMID:9076684; (TS03, immunohistochemistry) PMID:12729502
- Igfbp2: (TS03, RT-PCR) PMID:9093203
- Igfbp3: (TS03, RT-PCR) PMID:9093203
- Igfbp4: (TS03, RT-PCR) PMID:9093203
- Iqgap1: (TS03, immunohistochemistry) PMID:14516655
- Isl1: (TS03, RT-PCR) PMID:21731673
- Itpkc (inositol 1,4,5-trisphosphate 3-kinase C): (TS03, knock-in reporter) PMID:26142281
- Iws1: (TS03, immunohistochemistry) PMID:30846735; (TS03, RNA in situ) PMID:30846735
- Jag1: (TS03, RT-PCR) PMID:21731673
- Jag2: (TS03, RT-PCR) PMID:21731673
- Jam2: (TS03, RT-PCR) PMID:21731673
- Jarid2: (TS03, RT-PCR) PMID:21731673
- Kat2b (K(lysine) acetyltransferase 2B): (TS03, RT-PCR) PMID:21731673
- Kat6a: (TS03, RT-PCR) PMID:21731673
- Kat6b: (TS03, RT-PCR) PMID:21731673
- Kazn: (TS03, immunohistochemistry) PMID:16086310
- Kcnh2 (potassium voltage-gated channel, subfamily H (eag-related), member 2): (TS03, immunohistochemistry) PMID:14668215
- Kcnn3: (TS03, immunohistochemistry) PMID:22416006
- Kdm4c: (TS03, RT-PCR) PMID:21731673
- Kdm5b: (TS03, RT-PCR) PMID:21731673
- Khdc1a: (TS03, immunohistochemistry) PMID:20668163
- Khdc1b: (TS03, immunohistochemistry) PMID:20668163
- Khdc3 (KH domain containing 3, subcortical maternal complex member): (TS03, immunohistochemistry) PMID:18057100; (TS03, RT-PCR) PMID:21731673
- Khdrbs1: (TS03, immunohistochemistry) PMID:18321792
- Kif20a: (TS03, RT-PCR) PMID:21731673
- Kifc2: (TS03, RT-PCR) PMID:21731673
- Kit: (TS03, RT-PCR) PMID:21731673
- Klf10: (TS03, RT-PCR) PMID:21731673
- Klf17: (TS03, RT-PCR) PMID:21731673
- Klf2: (TS03, RT-PCR) PMID:21731673
- Klf3: (TS03, RT-PCR) PMID:21731673
- Klf4: (TS03, RT-PCR) PMID:21731673
- Klf5: (TS03, RT-PCR) PMID:21731673
- Kras: (TS03, RT-PCR) PMID:21731673
- L3mbtl1: (TS03, immunohistochemistry) PMID:27081692
- L3mbtl2: (TS03, immunohistochemistry) PMID:27081692
- Lep: (TS03, immunohistochemistry) PMID:9464852
- Lhx2: (TS03, RT-PCR) PMID:21731673
- Lin28a: (TS03, immunohistochemistry) PMID:23172912
- Lnx2: (TS03, RT-PCR) PMID:36674899
- Lrp5: (TS03, RT-PCR) PMID:21731673
- Lrp6: (TS03, RT-PCR) PMID:21731673
- Lrrc2: (TS03, RT-PCR) PMID:21731673
- Lsm14b: (TS03, RT-PCR) PMID:37889087
- Map2k3: (TS03, immunohistochemistry) PMID:17214902
- Map2k4: (TS03, immunohistochemistry) PMID:17214902
- Map2k6: (TS03, immunohistochemistry) PMID:17214902
- Map3k3: (TS03, immunohistochemistry) PMID:17214902
- Mapk1: (TS03, western) PMID:30111536; (TS03, immunohistochemistry) PMID:23123966
- Mapk3: (TS03, immunohistochemistry) PMID:23123966; (TS03, western) PMID:30111536
- Max: (TS03, RT-PCR) PMID:21731673
- Mbd2: (TS03, RT-PCR) PMID:21731673
- Mbd3 (methyl-CpG binding domain protein 3): (TS03, RT-PCR) PMID:21731673
- Med13: (TS03, immunohistochemistry) PMID:29325037
- Mesd: (TS03, RT-PCR) PMID:21731673
- Mfn2: (TS03, immunohistochemistry) PMID:16083859
- Mir203: (TS03, RT-PCR) PMID:41811946
- Mixl1: (TS03, RT-PCR) PMID:21731673
- Mkrn1: (TS03, RT-PCR) PMID:21731673
- Mrps31: (TS03, RT-PCR) PMID:21731673
- Msh6: (TS03, RT-PCR) PMID:21731673
- Mta1: (TS03, immunohistochemistry) PMID:20720167
- Mta2 (metastasis-associated gene family, member 2): (TS03, immunohistochemistry) PMID:20720167
- Mta3: (TS03, immunohistochemistry) PMID:20720167
- Mtf2: (TS03, RT-PCR) PMID:21731673
- Mtmr7: (TS03, RT-PCR) PMID:21731673
- Mtor: (TS03, immunohistochemistry) PMID:34013332
- Mybl2: (TS03, RT-PCR) PMID:21731673
- Myc: (TS03, RT-PCR) PMID:21731673
- Myh10: (TS03, immunohistochemistry) PMID:21215633; (TS03, RT-PCR) PMID:33871354
- Myh9: (TS03, immunohistochemistry) PMID:33871354; (TS03, RT-PCR) PMID:33871354
- Nanog: (TS03, RT-PCR) PMID:21731673
- Ncoa1: (TS03, RT-PCR) PMID:21731673
- Ncoa3: (TS03, RT-PCR) PMID:21731673
- Nelfa: (TS03, immunohistochemistry) PMID:31932739
- Nes: (TS03, RT-PCR) PMID:21731673
- Nfatc2ip: (TS03, RT-PCR) PMID:21731673
- Nfu1 (NFU1 iron-sulfur cluster scaffold): (TS03, RT-PCR) PMID:21731673
- Ngdn: (TS03, RT-PCR) PMID:21731673
- Nkx6-2: (TS03, RT-PCR) PMID:21731673
- Nlrp2: (TS03, immunohistochemistry) PMID:28630100
- Nlrp5: (TS03, immunohistochemistry) PMID:20830304; (TS03, immunohistochemistry) PMID:18057100
- Nlrp9b: (TS03, immunohistochemistry) PMID:26411641
- Nomo1: (TS03, RT-PCR) PMID:21731673
- Nop2 (NOP2 nucleolar protein): (TS03, immunohistochemistry) PMID:26632338
- Notch2: (TS03, RT-PCR) PMID:21731673
- Notch3: (TS03, RT-PCR) PMID:21731673
- Npm1: (TS03, RT-PCR) PMID:31000741; (TS03, RT-PCR) PMID:21731673; 3 more
- Npm2: (TS03, immunohistochemistry) PMID:17044029
- Nr5a2: (TS03, RT-PCR) PMID:21731673
- Nr6a1: (TS03, immunohistochemistry) PMID:12493724; (TS03, RT-PCR) PMID:21731673
- Nras: (TS03, RT-PCR) PMID:21731673
- Nucleolin: (TS03, immunohistochemistry) PMID:7772340
- Nudt21: (TS03, RT-PCR) PMID:36563685; (TS03, immunohistochemistry) PMID:36563685
- Nup85: (TS03, knock-in reporter) PMID:26142281
- Obox1: (TS03, immunohistochemistry) PMID:37459895
- Obox2 (oocyte specific homeobox 2): (TS03, immunohistochemistry) PMID:37459895
- Obox3: (TS03, immunohistochemistry) PMID:37459895
- Obox5: (TS03, immunohistochemistry) PMID:37459895
- Obox6 (oocyte specific homeobox 6): (TS03, immunohistochemistry) PMID:37459895
- Onecut1 (one cut domain, family member 1): (TS03, RT-PCR) PMID:21731673
- Oog1: (TS03, immunohistochemistry) PMID:12890732; (TS03, RT-PCR) PMID:16580637
- Oprd1: (TS03, immunohistochemistry) PMID:24855103
- Oprk1: (TS03, immunohistochemistry) PMID:24855103
- Oprm1: (TS03, immunohistochemistry) PMID:24855103
- Osgep: (TS03, RT-PCR) PMID:21731673
- Padi1: (TS03, immunohistochemistry) PMID:27929094
- Padi2: (TS03, immunohistochemistry) PMID:27929094
- Padi3: (TS03, immunohistochemistry) PMID:27929094
- Padi4: (TS03, immunohistochemistry) PMID:27929094
- Padi6: (TS03, immunohistochemistry) PMID:20830304
- Pals1: (TS03, immunohistochemistry) PMID:29155075
- Pan2: (TS03, RT-PCR) PMID:31777931
- Patj: (TS03, immunohistochemistry) PMID:29155075
- Pax3: (TS03, RT-PCR) PMID:21731673
- Pax6 (paired box 6): (TS03, RT-PCR) PMID:21731673
- Pcna: (TS03, RT-PCR) PMID:21731673
- Pdcd11: (TS03, knock-in reporter) PMID:26142281
- Pdcd4: (TS03, RT-PCR) PMID:21731673
- Pecam1: (TS03, RT-PCR) PMID:21731673
- Pex7: (TS03, RT-PCR) PMID:21731673
- Phc1: (TS03, RT-PCR) PMID:21731673
- Pik3ca: (TS03, RT-PCR) PMID:21731673
- Pik3cb: (TS03, RT-PCR) PMID:21731673
- Pik3cd (phosphatidylinositol-4,5-bisphosphate 3-kinase catalytic subunit delta): (TS03, RT-PCR) PMID:21731673
- Pik3r1: (TS03, RT-PCR) PMID:21731673
- Pik3r2: (TS03, RT-PCR) PMID:21731673
- Pik3r3: (TS03, RT-PCR) PMID:21731673
- Pin4: (TS03, RT-PCR) PMID:21731673
- Pkmyt1: (TS03, RT-PCR) PMID:21454751
- Platr4: (TS03, RT-PCR) PMID:36347239
- Plekhg3: (TS03, knock-in reporter) PMID:26142281
- Pold2: (TS03, immunohistochemistry) PMID:36528861
- Pole4: (TS03, RT-PCR) PMID:21731673
- Polg: (TS03, knock-in reporter) PMID:26142281
- Pou5f1: (TS03, immunohistochemistry) PMID:34875212; (TS03, immunohistochemistry) PMID:27373508; 4 more
- Ppia: (TS03, RT-PCR) PMID:28663368
- Ppm1b: (TS03, immunohistochemistry) PMID:17499977
- Ppp1r8: (TS03, RT-PCR) PMID:31000741
- Pramel7: (TS03, RT-PCR) PMID:21731673
- Prdm5: (TS03, RT-PCR) PMID:21731673
- Prkca: (TS03, immunohistochemistry) PMID:10882525
- Prkcd: (TS03, immunohistochemistry) PMID:10882525
- Prkcg: (TS03, immunohistochemistry) PMID:10882525
- Prkci (protein kinase C, iota): (TS03, immunohistochemistry) PMID:10882525
- Prkcz: (TS03, immunohistochemistry) PMID:10882525; (TS03, immunohistochemistry) PMID:18067887
- Prkd1: (TS03, immunohistochemistry) PMID:10882525
- Prkra: (TS03, RT-PCR) PMID:21731673
- Prmt5: (TS03, immunohistochemistry) PMID:30846735
- Psmc4: (TS03, immunohistochemistry) PMID:15237213
- Pten: (TS03, RT-PCR) PMID:21731673
- Ptk2b: (TS03, immunohistochemistry) PMID:27086609; (TS03, RT-PCR) PMID:27086609
- Rab27a: (TS03, RT-PCR) PMID:21731673
- Rac1: (TS03, immunohistochemistry) PMID:14516655
- Racgap1: (TS03, knock-in reporter) PMID:11287179
- Rad51ap1: (TS03, RT-PCR) PMID:21731673
- Ralgds (ral guanine nucleotide dissociation stimulator): (TS03, immunohistochemistry) PMID:16580637; (TS03, RT-PCR) PMID:16580637
- Rarg (retinoic acid receptor, gamma): (TS03, RT-PCR) PMID:21731673
- Rbbp7: (TS03, RT-PCR) PMID:21731673
- Rbfox2 (RNA binding protein, fox-1 homolog (C. elegans) 2): (TS03, knock-in reporter) PMID:26142281
- Rbm38: (TS03, RT-PCR) PMID:31777931
- Rcor1 (REST corepressor 1): (TS03, RT-PCR) PMID:21731673
- Rcor2: (TS03, RT-PCR) PMID:21731673
- Rex2: (TS03, RT-PCR) PMID:21731673
- Rhox5: (TS03, RT-PCR) PMID:21731673
- Rif1: (TS03, immunohistochemistry) PMID:15042697; (TS03, RT-PCR) PMID:21731673
- Rnf114 (ring finger protein 114): (TS03, RT-PCR) PMID:21731673
- Rnf125: (TS03, RT-PCR) PMID:21731673
- Rnf2: (TS03, immunohistochemistry) PMID:35640597
- Rpl26: (TS03, RT-PCR) PMID:31000741
- Rpl39 (ribosomal protein L39): (TS03, RT-PCR) PMID:31000741
- Rpl39l: (TS03, RT-PCR) PMID:21731673
- Rpp25: (TS03, RT-PCR) PMID:21731673
- Rprd2: (TS03, knock-in reporter) PMID:26142281
- Rps20: (TS03, RT-PCR) PMID:31000741
- Rps21: (TS03, RT-PCR) PMID:31000741
- Rps6: (TS03, immunohistochemistry) PMID:39461340
- Rtcb: (TS03, RT-PCR) PMID:36178098
- Rxrb (retinoid X receptor beta): (TS03, RT-PCR) PMID:21731673
- Rybp: (TS03, immunohistochemistry) PMID:27081692
- Sall1: (TS03, RT-PCR) PMID:21731673
- Sall4: (TS03, RT-PCR) PMID:21731673
- Sap30: (TS03, RT-PCR) PMID:21731673
- Sarnp: (TS03, knock-in reporter) PMID:26142281
- Senp2: (TS03, knock-in reporter) PMID:26142281
- Sertad1: (TS03, RT-PCR) PMID:31000741
- Setd2: (TS03, immunohistochemistry) PMID:30846735
- Sfrp1: (TS03, RT-PCR) PMID:21731673
- Sgk1: (TS03, RT-PCR) PMID:21731673
- Shc1: (TS03, immunohistochemistry) PMID:27385725
- Siah1a: (TS03, immunohistochemistry) PMID:22132158
- Sinhcaf: (TS03, RT-PCR) PMID:21731673
- Slc13a2: (TS03, RT-PCR) PMID:21731673
- Slc2a3: (TS03, RT-PCR) PMID:21731673
- Slc31a1: (TS03, RT-PCR) PMID:21731673
- Slc35f2: (TS03, RT-PCR) PMID:21731673
- Slc38a1: (TS03, immunohistochemistry) PMID:27373508
- Slc38a2: (TS03, immunohistochemistry) PMID:27373508
- Slc39a4: (TS03, RT-PCR) PMID:21731673
- Slc5a6: (TS03, RT-PCR) PMID:21731673
- Slc6a19 (solute carrier family 6 (neurotransmitter transporter), member 19): (TS03, immunohistochemistry) PMID:36611813
- Slc6a4: (TS03, immunohistochemistry) PMID:15858217; (TS03, RT-PCR) PMID:15858217
- Slc7a3: (TS03, RT-PCR) PMID:21731673
- Slc7a6os: (TS03, RT-PCR) PMID:21731673
- Smad1: (TS03, RT-PCR) PMID:21731673
- Smad4: (TS03, RT-PCR) PMID:21731673
- Smad5 (SMAD family member 5): (TS03, RT-PCR) PMID:21731673
- Smarcad1: (TS03, RT-PCR) PMID:21731673
- Smg1: (TS03, RT-PCR) PMID:36563685
- Smg6: (TS03, RT-PCR) PMID:36563685
- Smn1: (TS03, immunohistochemistry) PMID:35848514
- Smo: (TS03, RT-PCR) PMID:21731673
- Smyd3: (TS03, immunohistochemistry) PMID:25918436
- Snai1: (TS03, immunohistochemistry) PMID:20046880; (TS03, immunohistochemistry) PMID:25092544
- Snai2: (TS03, immunohistochemistry) PMID:20046880; (TS03, immunohistochemistry) PMID:25092544
- Snd1: (TS03, immunohistochemistry) PMID:23571754
- Sox11: (TS03, RT-PCR) PMID:21731673
- Sox15 (SRY (sex determining region Y)-box 15): (TS03, RT-PCR) PMID:21731673
- Sox4: (TS03, RT-PCR) PMID:21731673
- Sp1: (TS03, RT-PCR) PMID:21731673
- Spag1: (TS03, immunohistochemistry) PMID:27053660
- Srp14: (TS03, RT-PCR) PMID:21731673
- Srsf2: (TS03, immunohistochemistry) PMID:25896510
- Stat3: (TS03, immunohistochemistry) PMID:9464852; (TS03, RT-PCR) PMID:21731673
- Stat4: (TS03, RT-PCR) PMID:21731673
- Stat5a: (TS03, RT-PCR) PMID:21731673
- Stau1: (TS03, immunohistochemistry) PMID:18585410
- Stx2: (TS03, RNA in situ) PMID:15685636
- Sumo1 (small ubiquitin-like modifier 1): (TS03, immunohistochemistry) PMID:34875212
- Supt6: (TS03, immunohistochemistry) PMID:30846735; (TS03, knock-in reporter) PMID:26142281; 1 more
- Surf6 (surfeit gene 6): (TS03, immunohistochemistry) PMID:16855206
- Suv39h1: (TS03, RT-PCR) PMID:21731673
- Suv39h2 (suppressor of variegation 3-9 2): (TS03, RT-PCR) PMID:21731673
- Tarbp2: (TS03, RT-PCR) PMID:21731673
- Tbx3: (TS03, RT-PCR) PMID:21731673
- Tbx6: (TS03, RT-PCR) PMID:21731673
- Tcf15: (TS03, RT-PCR) PMID:21731673
- Tcf7l1: (TS03, RT-PCR) PMID:21731673; (TS03, immunohistochemistry) PMID:18467660
- Tcl1: (TS03, RT-PCR) PMID:21731673
- Tead1: (TS03, immunohistochemistry) PMID:18083014
- Tead4: (TS03, immunohistochemistry) PMID:31444221
- Tep1: (TS03, RT-PCR) PMID:21731673
- Tert: (TS03, RT-PCR) PMID:21731673
- Tes: (TS03, RT-PCR) PMID:21731673
- Tet1: (TS03, immunohistochemistry) PMID:20639862
- Tex19.1: (TS03, RT-PCR) PMID:21731673
- Tfcp2l1: (TS03, RT-PCR) PMID:21731673
- Tgfb1: (TS03, RT-PCR) PMID:11675471; (TS03, immunohistochemistry) PMID:1577201
- Tgfb2: (TS03, immunohistochemistry) PMID:1577201
- Tgfb3: (TS03, immunohistochemistry) PMID:1577201
- Tgfbr1: (TS03, RT-PCR) PMID:11675471; (TS03, RT-PCR) PMID:21731673
- Tgfbr3: (TS03, RT-PCR) PMID:21731673
- Tgif1: (TS03, RT-PCR) PMID:21731673
- Timd2: (TS03, RT-PCR) PMID:21731673
- Timm17a: (TS03, RT-PCR) PMID:21731673
- Timp1: (TS03, RT-PCR) PMID:1380797
- Tinagl1: (TS03, immunohistochemistry) PMID:23021200
- Tjp2: (TS03, immunohistochemistry) PMID:21601268; (TS03, immunohistochemistry) PMID:18817772
- Tle3: (TS03, RT-PCR) PMID:21731673
- Tle4: (TS03, RT-PCR) PMID:21731673
- Tlnrd1: (TS03, RT-PCR) PMID:21731673
- Tlr2: (TS03, immunohistochemistry) PMID:21385270
- Tlr4: (TS03, immunohistochemistry) PMID:21385270
- Tmem50b: (TS03, knock-in reporter) PMID:26142281
- Toe1 (target of EGR1, member 1 (nuclear)): (TS03, immunohistochemistry) PMID:36257135
- Trim2: (TS03, RT-PCR) PMID:21731673
- Trim24 (tripartite motif-containing 24): (TS03, RT-PCR) PMID:21731673; (TS03, immunohistochemistry) PMID:16880268
- Trim43a: (TS03, RT-PCR) PMID:19703589
- Trim43b: (TS03, RT-PCR) PMID:19703589
- Trim43c: (TS03, RT-PCR) PMID:19703589
- Tuba1a: (TS03, immunohistochemistry) PMID:25096407
- Tuba4a: (TS03, RT-PCR) PMID:21731673
- Twf1: (TS03, RT-PCR) PMID:21731673
- Twf2: (TS03, RT-PCR) PMID:21731673
- Ube2i: (TS03, immunohistochemistry) PMID:15237213
- Ube2q1: (TS03, RT-PCR) PMID:23108111
- Ubtf: (TS03, RT-PCR) PMID:31000741
- Ubtfl1: (TS03, immunohistochemistry) PMID:19915186
- Ubxn2a: (TS03, RT-PCR) PMID:21731673
- Upp1: (TS03, RT-PCR) PMID:21731673
- Usp16: (TS03, immunohistochemistry) PMID:35640597; (TS03, RT-PCR) PMID:35640597
- Usp28: (TS03, RT-PCR) PMID:21731673
- Utf1: (TS03, RT-PCR) PMID:21731673
- Vcp: (TS03, immunohistochemistry) PMID:30476006
- Wdr45: (TS03, RT-PCR) PMID:21731673
- Wdr82: (TS03, immunohistochemistry) PMID:21123813
- Wee1: (TS03, RT-PCR) PMID:21454751
- Wee2: (TS03, RT-PCR) PMID:21454751
- Wnt7b: (TS03, RT-PCR) PMID:21731673
- Xbp1: (TS03, immunohistochemistry) PMID:22808162; (TS03, RT-PCR) PMID:22808162; 1 more
- Xpo1: (TS03, immunohistochemistry) PMID:15237213
- Xpo5: (TS03, RT-PCR) PMID:21731673
- Yaf2: (TS03, immunohistochemistry) PMID:27081692
- Yap1 (yes-associated protein 1): (TS03, immunohistochemistry) PMID:19289085
- Zbtb33: (TS03, RT-PCR) PMID:17005174
- Zbtb45: (TS03, RT-PCR) PMID:21731673
- Zcchc10: (TS03, RT-PCR) PMID:21731673
- Zcchc8: (TS03, immunohistochemistry) PMID:31747613
- Zfp296: (TS03, RT-PCR) PMID:21731673
- Zfp385a: (TS03, RT-PCR) PMID:21731673
- Zfp42: (TS03, RT-PCR) PMID:21731673; (TS03, RT-PCR) PMID:22897771; 1 more
- Zfp57: (TS03, RT-PCR) PMID:21731673
- Zfp688: (TS03, immunohistochemistry) PMID:25096407
- Zfp830: (TS03, immunohistochemistry) PMID:15988037
- Zfp868: (TS03, knock-in reporter) PMID:26142281
- Zfx: (TS03, RT-PCR) PMID:21731673
- Zic3: (TS03, RT-PCR) PMID:21731673
- Zkscan5: (TS03, RT-PCR) PMID:21731673
- Zmiz1: (TS03, RT-PCR) PMID:21731673
- Znhit1: (TS03, immunohistochemistry) PMID:42083516

Structure: 4-cell stage embryo
Identifier: EMAPA:31864
Parent terms: is a 4-8 cell stage embryo; part of 4-cell stage conceptus
